Organism: Homo sapiens
Source: miEAA, GO Annotations indirect mature (part 2 of 2)

microRNAs, continued:
hsa-miR-4729, hsa-miR-4731-3p, hsa-miR-4731-5p, hsa-miR-4732-3p, hsa-miR-4732-5p, hsa-miR-4735-3p, hsa-miR-4735-5p, hsa-miR-4736, hsa-miR-4738-3p, hsa-miR-4739, hsa-miR-4741, hsa-miR-4742-3p, hsa-miR-4744, hsa-miR-4745-5p, hsa-miR-4746-3p, hsa-miR-4747-5p, hsa-miR-4748, hsa-miR-4749-3p, hsa-miR-4750-3p, hsa-miR-4751, hsa-miR-4752, hsa-miR-4753-3p, hsa-miR-4753-5p, hsa-miR-4755-3p, hsa-miR-4756-3p,
hsa-miR-4756-5p, hsa-miR-4758-3p, hsa-miR-4759, hsa-miR-4760-3p, hsa-miR-4761-5p, hsa-miR-4762-3p, hsa-miR-4762-5p, hsa-miR-4763-3p, hsa-miR-4763-5p, hsa-miR-4764-5p, hsa-miR-4766-3p, hsa-miR-4767, hsa-miR-4768-3p, hsa-miR-4768-5p, hsa-miR-4769-5p, hsa-miR-4770, hsa-miR-4773, hsa-miR-4774-3p, hsa-miR-4774-5p, hsa-miR-4775, hsa-miR-4776-3p, hsa-miR-4776-5p, hsa-miR-4777-5p, hsa-miR-4778-3p, hsa-miR-4778-5p,
hsa-miR-4779, hsa-miR-4781-3p, hsa-miR-4782-5p, hsa-miR-4783-5p, hsa-miR-4784, hsa-miR-4786-5p, hsa-miR-4787-5p, hsa-miR-4789-3p, hsa-miR-4789-5p, hsa-miR-4790-3p, hsa-miR-4790-5p, hsa-miR-4793-3p, hsa-miR-4793-5p, hsa-miR-4795-3p, hsa-miR-4795-5p, hsa-miR-4796-3p, hsa-miR-4797-3p, hsa-miR-4797-5p, hsa-miR-4798-3p, hsa-miR-4798-5p, hsa-miR-4799-3p, hsa-miR-4799-5p, hsa-miR-4801, hsa-miR-4802-5p, hsa-miR-4804-5p,
hsa-miR-483-3p, hsa-miR-483-5p, hsa-miR-484, hsa-miR-485-5p, hsa-miR-486-3p, hsa-miR-488-3p, hsa-miR-488-5p, hsa-miR-490-3p, hsa-miR-491-5p, hsa-miR-493-3p, hsa-miR-493-5p, hsa-miR-494-3p, hsa-miR-495-3p, hsa-miR-496, hsa-miR-497-3p, hsa-miR-497-5p, hsa-miR-498-5p, hsa-miR-4999-3p, hsa-miR-4999-5p, hsa-miR-499a-3p, hsa-miR-5000-3p, hsa-miR-5000-5p, hsa-miR-5001-3p, hsa-miR-5001-5p, hsa-miR-5002-5p,
hsa-miR-5003-3p, hsa-miR-5003-5p, hsa-miR-5004-5p, hsa-miR-5007-3p, hsa-miR-5008-3p, hsa-miR-5009-3p, hsa-miR-5009-5p, hsa-miR-500a-3p, hsa-miR-500b-3p, hsa-miR-501-5p, hsa-miR-5010-3p, hsa-miR-5010-5p, hsa-miR-5011-5p, hsa-miR-502-5p, hsa-miR-503-5p, hsa-miR-504-3p, hsa-miR-504-5p, hsa-miR-505-5p, hsa-miR-506-3p, hsa-miR-506-5p, hsa-miR-507, hsa-miR-508-5p, hsa-miR-5087, hsa-miR-5088-3p, hsa-miR-5089-3p,
hsa-miR-5089-5p, hsa-miR-509-3-5p, hsa-miR-509-5p, hsa-miR-5090, hsa-miR-5094, hsa-miR-510-3p, hsa-miR-510-5p, hsa-miR-5100, hsa-miR-511-3p, hsa-miR-512-3p, hsa-miR-512-5p, hsa-miR-513a-3p, hsa-miR-513a-5p, hsa-miR-513b-3p, hsa-miR-513b-5p, hsa-miR-513c-3p, hsa-miR-513c-5p, hsa-miR-514a-3p, hsa-miR-514a-5p, hsa-miR-514b-3p, hsa-miR-514b-5p, hsa-miR-515-3p, hsa-miR-516a-5p, hsa-miR-517-5p, hsa-miR-5186,
hsa-miR-5187-3p, hsa-miR-5189-5p, hsa-miR-518a-5p, hsa-miR-518c-3p, hsa-miR-518c-5p, hsa-miR-518d-5p, hsa-miR-518e-5p, hsa-miR-518f-3p, hsa-miR-518f-5p, hsa-miR-5190, hsa-miR-5192, hsa-miR-5193, hsa-miR-5194, hsa-miR-5195-3p, hsa-miR-5196-3p, hsa-miR-5196-5p, hsa-miR-5197-3p, hsa-miR-5197-5p, hsa-miR-519a-3p, hsa-miR-519a-5p, hsa-miR-519b-3p, hsa-miR-519b-5p, hsa-miR-519c-3p, hsa-miR-519c-5p, hsa-miR-519d-3p,
hsa-miR-519d-5p, hsa-miR-519e-3p, hsa-miR-520a-3p, hsa-miR-520a-5p, hsa-miR-520b-3p, hsa-miR-520c-3p, hsa-miR-520c-5p, hsa-miR-520d-3p, hsa-miR-520d-5p, hsa-miR-520e-3p, hsa-miR-520f-3p, hsa-miR-520f-5p, hsa-miR-520g-3p, hsa-miR-520h, hsa-miR-521, hsa-miR-522-3p, hsa-miR-522-5p, hsa-miR-523-5p, hsa-miR-524-5p, hsa-miR-525-5p, hsa-miR-526a-5p, hsa-miR-526b-3p, hsa-miR-526b-5p, hsa-miR-527, hsa-miR-532-3p,
hsa-miR-532-5p, hsa-miR-539-5p, hsa-miR-541-3p, hsa-miR-542-3p, hsa-miR-543, hsa-miR-544a, hsa-miR-544b, hsa-miR-545-3p, hsa-miR-545-5p, hsa-miR-548a-3p, hsa-miR-548a-5p, hsa-miR-548aa, hsa-miR-548ab, hsa-miR-548ac, hsa-miR-548ad-5p, hsa-miR-548ae-3p, hsa-miR-548ae-5p, hsa-miR-548ah-3p, hsa-miR-548ah-5p, hsa-miR-548aj-3p, hsa-miR-548aj-5p, hsa-miR-548ak, hsa-miR-548am-3p, hsa-miR-548am-5p, hsa-miR-548an,
hsa-miR-548ap-3p, hsa-miR-548ap-5p, hsa-miR-548aq-3p, hsa-miR-548aq-5p, hsa-miR-548ar-3p, hsa-miR-548ar-5p, hsa-miR-548as-3p, hsa-miR-548as-5p, hsa-miR-548at-3p, hsa-miR-548at-5p, hsa-miR-548au-3p, hsa-miR-548au-5p, hsa-miR-548av-3p, hsa-miR-548av-5p, hsa-miR-548aw, hsa-miR-548ay-3p, hsa-miR-548ay-5p, hsa-miR-548az-3p, hsa-miR-548az-5p, hsa-miR-548b-3p, hsa-miR-548b-5p, hsa-miR-548bb-3p, hsa-miR-548bb-5p, hsa-miR-548c-3p, hsa-miR-548c-5p,
hsa-miR-548d-3p, hsa-miR-548d-5p, hsa-miR-548e-3p, hsa-miR-548e-5p, hsa-miR-548f-3p, hsa-miR-548f-5p, hsa-miR-548g-3p, hsa-miR-548g-5p, hsa-miR-548h-3p, hsa-miR-548h-5p, hsa-miR-548i, hsa-miR-548j-3p, hsa-miR-548j-5p, hsa-miR-548k, hsa-miR-548l, hsa-miR-548n, hsa-miR-548o-5p, hsa-miR-548p, hsa-miR-548q, hsa-miR-548s, hsa-miR-548t-3p, hsa-miR-548t-5p, hsa-miR-548u, hsa-miR-548v, hsa-miR-548w,
hsa-miR-548x-3p, hsa-miR-548x-5p, hsa-miR-548y, hsa-miR-548z, hsa-miR-550a-3-5p, hsa-miR-550a-3p, hsa-miR-550a-5p, hsa-miR-550b-2-5p, hsa-miR-550b-3p, hsa-miR-551b-5p, hsa-miR-552-3p, hsa-miR-552-5p, hsa-miR-553, hsa-miR-555, hsa-miR-556-3p, hsa-miR-557, hsa-miR-5571-3p, hsa-miR-5571-5p, hsa-miR-5572, hsa-miR-558, hsa-miR-5580-3p, hsa-miR-5580-5p, hsa-miR-5581-3p, hsa-miR-5582-3p, hsa-miR-5582-5p,
hsa-miR-5583-3p, hsa-miR-5583-5p, hsa-miR-5584-5p, hsa-miR-5585-3p, hsa-miR-5586-3p, hsa-miR-5586-5p, hsa-miR-5587-3p, hsa-miR-5588-3p, hsa-miR-5588-5p, hsa-miR-5589-3p, hsa-miR-5589-5p, hsa-miR-559, hsa-miR-5590-5p, hsa-miR-5591-3p, hsa-miR-5591-5p, hsa-miR-561-3p, hsa-miR-562, hsa-miR-564, hsa-miR-567, hsa-miR-5680, hsa-miR-5681a, hsa-miR-5681b, hsa-miR-5682, hsa-miR-5683, hsa-miR-5684,
hsa-miR-5687, hsa-miR-5688, hsa-miR-569, hsa-miR-5690, hsa-miR-5692a, hsa-miR-5692b, hsa-miR-5692c, hsa-miR-5693, hsa-miR-5694, hsa-miR-5695, hsa-miR-5696, hsa-miR-5697, hsa-miR-5698, hsa-miR-5699-3p, hsa-miR-5699-5p, hsa-miR-570-3p, hsa-miR-5700, hsa-miR-5701, hsa-miR-5702, hsa-miR-5703, hsa-miR-5706, hsa-miR-571, hsa-miR-574-5p, hsa-miR-575, hsa-miR-576-3p,
hsa-miR-576-5p, hsa-miR-577, hsa-miR-578, hsa-miR-5787, hsa-miR-579-3p, hsa-miR-581, hsa-miR-582-5p, hsa-miR-583, hsa-miR-584-3p, hsa-miR-584-5p, hsa-miR-585-5p, hsa-miR-586, hsa-miR-587, hsa-miR-588, hsa-miR-589-3p, hsa-miR-590-3p, hsa-miR-590-5p, hsa-miR-591, hsa-miR-592, hsa-miR-593-3p, hsa-miR-596, hsa-miR-597-3p, hsa-miR-597-5p, hsa-miR-598-3p, hsa-miR-599,
hsa-miR-603, hsa-miR-605-3p, hsa-miR-605-5p, hsa-miR-607, hsa-miR-6071, hsa-miR-6072, hsa-miR-6073, hsa-miR-6074, hsa-miR-6076, hsa-miR-6077, hsa-miR-6079, hsa-miR-608, hsa-miR-6080, hsa-miR-6081, hsa-miR-6085, hsa-miR-6086, hsa-miR-6088, hsa-miR-609, hsa-miR-6090, hsa-miR-610, hsa-miR-612, hsa-miR-6124, hsa-miR-6126, hsa-miR-6127, hsa-miR-6129,
hsa-miR-6130, hsa-miR-6131, hsa-miR-6132, hsa-miR-6133, hsa-miR-6134, hsa-miR-615-3p, hsa-miR-616-3p, hsa-miR-616-5p, hsa-miR-618, hsa-miR-619-5p, hsa-miR-620, hsa-miR-622, hsa-miR-625-3p, hsa-miR-625-5p, hsa-miR-626, hsa-miR-627-3p, hsa-miR-629-5p, hsa-miR-630, hsa-miR-631, hsa-miR-633, hsa-miR-634, hsa-miR-636, hsa-miR-638, hsa-miR-640, hsa-miR-642a-3p,
hsa-miR-642a-5p, hsa-miR-642b-3p, hsa-miR-642b-5p, hsa-miR-646, hsa-miR-647, hsa-miR-648, hsa-miR-6499-3p, hsa-miR-6499-5p, hsa-miR-650, hsa-miR-6500-3p, hsa-miR-6501-3p, hsa-miR-6501-5p, hsa-miR-6504-3p, hsa-miR-6505-5p, hsa-miR-6506-5p, hsa-miR-6507-3p, hsa-miR-6507-5p, hsa-miR-6508-5p, hsa-miR-6509-3p, hsa-miR-6509-5p, hsa-miR-651-3p, hsa-miR-651-5p, hsa-miR-6510-3p, hsa-miR-6510-5p, hsa-miR-6511a-3p,
hsa-miR-6511a-5p, hsa-miR-6511b-3p, hsa-miR-6512-3p, hsa-miR-6513-3p, hsa-miR-6513-5p, hsa-miR-6514-3p, hsa-miR-6514-5p, hsa-miR-6515-3p, hsa-miR-6515-5p, hsa-miR-6516-3p, hsa-miR-6516-5p, hsa-miR-653-3p, hsa-miR-653-5p, hsa-miR-654-3p, hsa-miR-654-5p, hsa-miR-655-3p, hsa-miR-656-3p, hsa-miR-656-5p, hsa-miR-659-3p, hsa-miR-660-3p, hsa-miR-660-5p, hsa-miR-661, hsa-miR-663a, hsa-miR-663b, hsa-miR-664a-3p,
hsa-miR-664b-3p, hsa-miR-665, hsa-miR-668-3p, hsa-miR-670-3p, hsa-miR-670-5p, hsa-miR-671-5p, hsa-miR-6715a-3p, hsa-miR-6715b-3p, hsa-miR-6715b-5p, hsa-miR-6719-3p, hsa-miR-6720-3p, hsa-miR-6720-5p, hsa-miR-6721-5p, hsa-miR-6722-3p, hsa-miR-6724-5p, hsa-miR-6726-5p, hsa-miR-6727-3p, hsa-miR-6728-3p, hsa-miR-6729-5p, hsa-miR-6730-3p, hsa-miR-6730-5p, hsa-miR-6731-5p, hsa-miR-6732-3p, hsa-miR-6732-5p, hsa-miR-6733-3p,
hsa-miR-6733-5p, hsa-miR-6734-3p, hsa-miR-6734-5p, hsa-miR-6735-5p, hsa-miR-6736-3p, hsa-miR-6736-5p, hsa-miR-6737-3p, hsa-miR-6737-5p, hsa-miR-6738-3p, hsa-miR-6738-5p, hsa-miR-6739-3p, hsa-miR-6739-5p, hsa-miR-6742-3p, hsa-miR-6742-5p, hsa-miR-6743-3p, hsa-miR-6744-5p, hsa-miR-6745, hsa-miR-6746-5p, hsa-miR-6747-3p, hsa-miR-6747-5p, hsa-miR-6748-3p, hsa-miR-6749-3p, hsa-miR-675-3p, hsa-miR-6750-3p, hsa-miR-6750-5p,
hsa-miR-6751-5p, hsa-miR-6752-3p, hsa-miR-6752-5p, hsa-miR-6753-5p, hsa-miR-6754-3p, hsa-miR-6754-5p, hsa-miR-6755-3p, hsa-miR-6755-5p, hsa-miR-6756-3p, hsa-miR-6756-5p, hsa-miR-6757-3p, hsa-miR-6757-5p, hsa-miR-6758-3p, hsa-miR-6758-5p, hsa-miR-6759-3p, hsa-miR-676-5p, hsa-miR-6760-3p, hsa-miR-6760-5p, hsa-miR-6761-3p, hsa-miR-6761-5p, hsa-miR-6763-3p, hsa-miR-6763-5p, hsa-miR-6764-3p, hsa-miR-6764-5p, hsa-miR-6765-3p,
hsa-miR-6766-5p, hsa-miR-6768-5p, hsa-miR-6769a-3p, hsa-miR-6769a-5p, hsa-miR-6769b-3p, hsa-miR-6769b-5p, hsa-miR-6770-3p, hsa-miR-6770-5p, hsa-miR-6771-3p, hsa-miR-6771-5p, hsa-miR-6773-5p, hsa-miR-6775-3p, hsa-miR-6775-5p, hsa-miR-6776-3p, hsa-miR-6776-5p, hsa-miR-6777-3p, hsa-miR-6778-3p, hsa-miR-6778-5p, hsa-miR-6779-3p, hsa-miR-6779-5p, hsa-miR-6780a-5p, hsa-miR-6780b-5p, hsa-miR-6781-5p, hsa-miR-6782-3p, hsa-miR-6782-5p,
hsa-miR-6783-3p, hsa-miR-6783-5p, hsa-miR-6784-5p, hsa-miR-6785-5p, hsa-miR-6786-3p, hsa-miR-6786-5p, hsa-miR-6787-3p, hsa-miR-6787-5p, hsa-miR-6788-5p, hsa-miR-6789-3p, hsa-miR-6790-3p, hsa-miR-6790-5p, hsa-miR-6791-3p, hsa-miR-6791-5p, hsa-miR-6792-3p, hsa-miR-6792-5p, hsa-miR-6793-3p, hsa-miR-6794-3p, hsa-miR-6794-5p, hsa-miR-6795-3p, hsa-miR-6795-5p, hsa-miR-6796-3p, hsa-miR-6797-3p, hsa-miR-6797-5p, hsa-miR-6798-5p,
hsa-miR-6799-5p, hsa-miR-6800-3p, hsa-miR-6800-5p, hsa-miR-6801-3p, hsa-miR-6801-5p, hsa-miR-6802-3p, hsa-miR-6803-5p, hsa-miR-6804-3p, hsa-miR-6804-5p, hsa-miR-6805-5p, hsa-miR-6806-5p, hsa-miR-6807-3p, hsa-miR-6807-5p, hsa-miR-6808-5p, hsa-miR-6809-3p, hsa-miR-6810-3p, hsa-miR-6810-5p, hsa-miR-6811-3p, hsa-miR-6812-5p, hsa-miR-6813-5p, hsa-miR-6815-3p, hsa-miR-6816-3p, hsa-miR-6816-5p, hsa-miR-6817-3p, hsa-miR-6818-3p,
hsa-miR-6818-5p, hsa-miR-6819-3p, hsa-miR-6819-5p, hsa-miR-6821-3p, hsa-miR-6822-5p, hsa-miR-6823-3p, hsa-miR-6823-5p, hsa-miR-6824-3p, hsa-miR-6825-3p, hsa-miR-6825-5p, hsa-miR-6826-3p, hsa-miR-6826-5p, hsa-miR-6827-3p, hsa-miR-6827-5p, hsa-miR-6828-3p, hsa-miR-6828-5p, hsa-miR-6829-3p, hsa-miR-6829-5p, hsa-miR-6831-3p, hsa-miR-6831-5p, hsa-miR-6832-3p, hsa-miR-6832-5p, hsa-miR-6833-3p, hsa-miR-6833-5p, hsa-miR-6834-5p,
hsa-miR-6835-3p, hsa-miR-6835-5p, hsa-miR-6836-3p, hsa-miR-6836-5p, hsa-miR-6837-3p, hsa-miR-6837-5p, hsa-miR-6838-3p, hsa-miR-6838-5p, hsa-miR-6839-3p, hsa-miR-6839-5p, hsa-miR-6840-3p, hsa-miR-6841-3p, hsa-miR-6842-3p, hsa-miR-6842-5p, hsa-miR-6843-3p, hsa-miR-6845-3p, hsa-miR-6846-3p, hsa-miR-6847-3p, hsa-miR-6847-5p, hsa-miR-6848-3p, hsa-miR-6849-3p, hsa-miR-6851-5p, hsa-miR-6852-3p, hsa-miR-6852-5p, hsa-miR-6854-5p,
hsa-miR-6855-5p, hsa-miR-6856-3p, hsa-miR-6856-5p, hsa-miR-6857-5p, hsa-miR-6858-3p, hsa-miR-6858-5p, hsa-miR-6859-3p, hsa-miR-6859-5p, hsa-miR-6860, hsa-miR-6861-5p, hsa-miR-6864-3p, hsa-miR-6865-3p, hsa-miR-6866-3p, hsa-miR-6866-5p, hsa-miR-6867-3p, hsa-miR-6867-5p, hsa-miR-6868-3p, hsa-miR-6868-5p, hsa-miR-6869-5p, hsa-miR-6870-5p, hsa-miR-6871-3p, hsa-miR-6871-5p, hsa-miR-6872-3p, hsa-miR-6873-3p, hsa-miR-6873-5p,
hsa-miR-6875-3p, hsa-miR-6875-5p, hsa-miR-6876-3p, hsa-miR-6876-5p, hsa-miR-6877-3p, hsa-miR-6878-5p, hsa-miR-6879-5p, hsa-miR-6880-5p, hsa-miR-6881-3p, hsa-miR-6882-5p, hsa-miR-6883-5p, hsa-miR-6884-3p, hsa-miR-6884-5p, hsa-miR-6885-3p, hsa-miR-6885-5p, hsa-miR-6887-3p, hsa-miR-6887-5p, hsa-miR-6888-3p, hsa-miR-6888-5p, hsa-miR-6889-3p, hsa-miR-6890-3p, hsa-miR-6891-3p, hsa-miR-6891-5p, hsa-miR-6892-3p, hsa-miR-6892-5p,
hsa-miR-6893-5p, hsa-miR-6894-3p, hsa-miR-6894-5p, hsa-miR-6895-3p, hsa-miR-6895-5p, hsa-miR-7-1-3p, hsa-miR-7-2-3p, hsa-miR-7-5p, hsa-miR-708-5p, hsa-miR-7106-5p, hsa-miR-7108-3p, hsa-miR-7109-3p, hsa-miR-7109-5p, hsa-miR-711, hsa-miR-7110-3p, hsa-miR-7110-5p, hsa-miR-7111-3p, hsa-miR-7111-5p, hsa-miR-7113-3p, hsa-miR-7113-5p, hsa-miR-7114-3p, hsa-miR-7114-5p, hsa-miR-7150, hsa-miR-7151-3p, hsa-miR-7152-3p,
hsa-miR-7152-5p, hsa-miR-7153-3p, hsa-miR-7154-5p, hsa-miR-7155-5p, hsa-miR-7156-5p, hsa-miR-7157-3p, hsa-miR-7157-5p, hsa-miR-7158-3p, hsa-miR-7159-3p, hsa-miR-7159-5p, hsa-miR-7160-5p, hsa-miR-7161-5p, hsa-miR-7162-3p, hsa-miR-744-3p, hsa-miR-744-5p, hsa-miR-7515, hsa-miR-758-5p, hsa-miR-759, hsa-miR-760, hsa-miR-761, hsa-miR-762, hsa-miR-764, hsa-miR-765, hsa-miR-766-3p, hsa-miR-766-5p,
hsa-miR-767-3p, hsa-miR-767-5p, hsa-miR-769-5p, hsa-miR-7702, hsa-miR-7703, hsa-miR-7705, hsa-miR-7843-5p, hsa-miR-7844-5p, hsa-miR-7845-5p, hsa-miR-7847-3p, hsa-miR-7848-3p, hsa-miR-7849-3p, hsa-miR-7850-5p, hsa-miR-7851-3p, hsa-miR-7852-3p, hsa-miR-7853-5p, hsa-miR-7854-3p, hsa-miR-7856-5p, hsa-miR-7973, hsa-miR-7975, hsa-miR-7976, hsa-miR-7977, hsa-miR-802, hsa-miR-8054, hsa-miR-8055,
hsa-miR-8056, hsa-miR-8058, hsa-miR-8059, hsa-miR-8060, hsa-miR-8062, hsa-miR-8063, hsa-miR-8064, hsa-miR-8065, hsa-miR-8066, hsa-miR-8067, hsa-miR-8068, hsa-miR-8071, hsa-miR-8073, hsa-miR-8076, hsa-miR-8079, hsa-miR-8080, hsa-miR-8081, hsa-miR-8082, hsa-miR-8083, hsa-miR-8085, hsa-miR-8087, hsa-miR-8089, hsa-miR-8485, hsa-miR-873-3p, hsa-miR-873-5p,
hsa-miR-874-5p, hsa-miR-875-3p, hsa-miR-876-3p, hsa-miR-876-5p, hsa-miR-877-3p, hsa-miR-877-5p, hsa-miR-885-3p, hsa-miR-885-5p, hsa-miR-887-3p, hsa-miR-887-5p, hsa-miR-888-3p, hsa-miR-889-3p, hsa-miR-890, hsa-miR-891a-3p, hsa-miR-892a, hsa-miR-892b, hsa-miR-892c-5p, hsa-miR-9-3p, hsa-miR-9-5p, hsa-miR-920, hsa-miR-921, hsa-miR-922, hsa-miR-92a-1-5p, hsa-miR-92a-2-5p, hsa-miR-92a-3p,
hsa-miR-92b-3p, hsa-miR-93-3p, hsa-miR-93-5p, hsa-miR-933, hsa-miR-935, hsa-miR-937-5p, hsa-miR-939-3p, hsa-miR-939-5p, hsa-miR-940, hsa-miR-941, hsa-miR-942-5p, hsa-miR-944, hsa-miR-95-3p, hsa-miR-95-5p, hsa-miR-9500, hsa-miR-96-3p, hsa-miR-96-5p, hsa-miR-98-3p, hsa-miR-98-5p, hsa-miR-99a-3p, hsa-miR-99a-5p, hsa-miR-99b-3p

microRNA set: protein heterodimerization activity (GO:0046982)
